Structure: B.alapp
Species: Caenorhabditis elegans
Database: WormBase anatomy annotations
Description: post-embryonic cell of pedigree B.alapp
Identifier: WBbt:0007052
Parent terms: is a post-embryonic cell

Genes expressed here (1):
- lin-29 (C2H2-type domain-containing protein;Zinc finger transcription factor lin-29): WBPaper00003403
